Organism: Mus musculus
Source: miEAA, GO Annotations indirect mature

microRNAs (1):
mmu-miR-503-5p

microRNA set: choriogonadotropin hormone binding (GO:0038106)
